Gene list: reduced long term depression
Species: Mus musculus (genes given as human orthologs)
Database: Harmonizome dataset MPO Gene-Phenotype Associations
Description: less than the normal, persistent activity-dependent decrease in synaptic efficacy between neurons, often following slow, weak stimulation of CA1 neurons (Mammalian Phenotype Ontology, MP_0001475)
Link: http://www.informatics.jax.org/searches/Phat.cgi?id=MP:0001475
Set type: phenotype
Association: gene-phenotype associations from phenotyping studies of knockout mice
Measurement: association by various assays depending on phenotype

Genes (31):
AKAP5, ARHGEF9, CAMK2A, CAMK4, CD247, CDK5R1, CHRM1, CNR1, CSPG5, FOXP2, GFAP, GRID2, GRM1, GRM2, KIF17, LAMA2, LRRC7, MYO5A, PINK1, PLCB4, PPP1R9B, PRKAR1B, PTPN4, RALBP1, RAVER1,
SHANK2, ST8SIA4, TRPV1, VGF, WASF1, WWC1
